# glycoprotein biosynthetic process

Organism: Candida dubliniensis CD36
Source: Gene Ontology annotations
Aspect: biological process
Evidence codes: IEA electronic annotation

The chemical reactions and pathways resulting in the formation of glycoproteins, a protein that contains covalently bound glycose (i.e. monosaccharide) residues; the glycose occurs most commonly as oligosaccharide or fairly small polysaccharide but occasionally as monosaccharide.

Genes annotated directly: acts upstream of or within, IEA (22):
ALG2, DPM3, KRE5, KTR2, KTR4, MNN1, MNN12, MNN13, MNN14, MNN15, MNN2, MNN22, MNN23, MNN24, MNN26, MNT1, MNT2, MNT3, MNT4, OCH1, OST1, STT3

Further genes annotated to more specific terms (13):
PMT5 ALG6 ALG11 CD36_64690 ALG7 WBP1 DIE2 PMT4 ALG5 GDA1 CD36_29610 CWH41 PMT1

Identifier: GO:0009101
Synonyms: glycoprotein anabolism; glycoprotein biosynthesis; glycoprotein formation; glycoprotein synthesis
Parent terms: is a macromolecule biosynthetic process; is a glycoprotein metabolic process; is a carbohydrate derivative biosynthetic process
Child terms with annotated genes: protein N-linked glycosylation (11); N-glycan processing (1); protein O-linked glycosylation (2); cell wall glycoprotein biosynthetic process (3)
